Organism: Homo sapiens
Source: SignatureDB (Staudt laboratory)

Genes (12):
- HTN1
- HTN3
- MUC7
- PIP
- PRB1
- PRB3
- PRB4
- PRH2
- PRR4
- SMR3A
- SMR3B
- STATH

Gene list: SALIVARY SECRETORY GLAND NODE1603
